# Seborrheic Keratosis

Organism: Homo sapiens
Source: Harmonizome dataset DisGeNET Gene-Disease Associations
Set type: disease
Association: gene-disease associations curated from genetic association studies
Measurement: genetic association by data aggregation from genome-wide association and other genetic association studies

OMIM mapping confirmed by DO. [SN]. (Human Disease Ontology, DOID_6498)

Genes (42):
- KRAS (KRas proto-oncogene, GTPase)
- TP63 (tumor protein p63)
- NTHL1 (nth like DNA glycosylase 1)
- ERBB2 (erb-b2 receptor tyrosine kinase 2)
- IL9 (interleukin 9)
- APC (APC regulator of Wnt signaling pathway)
- BCL2 (BCL2 apoptosis regulator)
- TNF (tumor necrosis factor)
- PIK3CD (phosphatidylinositol-4,5-bisphosphate 3-kinase catalytic subunit delta)
- H2AX (H2A.X variant histone)
- CSF2 (colony stimulating factor 2)
- ERCC4 (ERCC excision repair 4, endonuclease catalytic subunit)
- PTTG1 (PTTG1 regulator of sister chromatid separation, securin)
- AR (androgen receptor)
- NTRK1 (neurotrophic receptor tyrosine kinase 1)
- TEP1 (telomerase associated protein 1)
- NRAS (NRAS proto-oncogene, GTPase)
- APOE (apolipoprotein E)
- ANXA1 (annexin A1)
- APP (amyloid beta precursor protein)
- STAT3 (signal transducer and activator of transcription 3)
- SLC2A1 (solute carrier family 2 member 1)
- PIK3CA (phosphatidylinositol-4,5-bisphosphate 3-kinase catalytic subunit alpha)
- FOXN1 (forkhead box N1)
- LGALS3 (galectin 3)
- CDKN2A (cyclin dependent kinase inhibitor 2A)
- PIK3CG (phosphatidylinositol-4,5-bisphosphate 3-kinase catalytic subunit gamma)
- PIK3CB (phosphatidylinositol-4,5-bisphosphate 3-kinase catalytic subunit beta)
- CSK (C-terminal Src kinase)
- FGF3 (fibroblast growth factor 3)
- TYR (tyrosinase)
- IL2 (interleukin 2)
- PDPN (podoplanin)
- FGFR3 (fibroblast growth factor receptor 3)
- KCNE1 (potassium voltage-gated channel subfamily E regulatory subunit 1)
- TP53 (tumor protein p53)
- NPS (neuropeptide S)
- EDN1 (endothelin 1)
- APOA1 (apolipoprotein A1)
- NOP53 (NOP53 ribosome biogenesis factor)
- EGFR (epidermal growth factor receptor)
- AKT1 (AKT serine/threonine kinase 1)

Link: https://www.disgenet.org/browser/0/1/0/C0022603
